HP_COLON_CANCER
Homo sapiens, MSigDB 2026.2.Hs, Human Phenotype Ontology

Colon cancer

Exact source: HP:0003003

Members (60):
AKT1, APC, AURKA, AXIN2, BAX, BMPR1A, BRAF, BRCA1, BRCA2, BUB1, BUB1B, BUB3, C1S, CCND1, CDKN2A, CEP57, CHEK2, CTNNB1, DCC, DLC1, EP300, EPCAM, FGFR3, FLCN, FOXE1,
GREM1, HABP2, KRAS, MBD4, MCC, MDM2, MINPP1, MLH1, MLH3, MSH2, MSH3, MSH6, MUTYH, NF1, NRAS, NTHL1, PALB2, PALLD, PDGFRL, PIK3CA, PLA2G2A, PMS1, PMS2, PTPN12, PTPRJ,
RABL3, RAD54B, RPS19, SMAD4, SMAD7, SRC, TGFBR2, TLR2, TP53, TRIP13
